# MyoD

Organism: Homo sapiens
Source: Harmonizome dataset MotifMap Predicted Transcription Factor Targets
Set type: transcription factor
Association: target gene-transcription factor associations predicted using known transcription factor binding site motifs
Measurement: association by computational motif search

myogenic differentiation 1. This gene encodes a nuclear protein that belongs to the basic helix-loop-helix family of transcription factors and the myogenic factors subfamily. It regulates muscle cell differentiation by inducing cell cycle arrest, a prerequisite for myogenic initiation. The protein is also involved in muscle regeneration. It activates its own transcription which may stabilize commitment to myogenesis. [provided by RefSeq, Jul 2008] (NCBI Entrez Gene Database, 4654)

Genes (205):
NHLH1, IQCJ-SCHIP1, COL1A2, NSD1, CDH1, TEF, PAK3, MANEAL, PDE4B, NR1H3, SLC24A4, CACNA1C, MTMR4, CDH20, SNORD68, DLG3, FOXI1, TSPAN7, LOC643355, DNMT1, TRIM72, RTN3, LIN28A, PDGFA, FAM53C,
STXBP2, CNOT3, EPDR1, ANKRD40, PLPPR1, HTR2C, MTF2, HOXD10, RNF157, FOXN1, DHRS13, UGCG, CCDC196, ACADSB, TBX19, LIMCH1, GK, BEX2, PARD3B, MIR142, CCDC154, ITGA6, EDC4, JAZF1-AS1, SEMA3B,
CANX, TRAPPC3, UNC45B, SLC38A3, HNRNPUL1, ITGB4, RPS6KL1, NHSL3, DGKD, SNORA30, NTRK2, KIT, STAC3, CREB3L2, MIR3621, AFTPH, LINC00856, XK, INPP5J, TAOK2, INTS11, SPATA24, LDLRAD4, RETREG3, ABCF3,
DNMT3A, PEPD, AP2M1, NCDN, PIK3C2B, CA7, CEP57, ZNF827, SPRED3, WWC1, SFTPC, TAF3, GSDMA, RAB11FIP4, CDC25B, CSAD, SLC12A5, DCAKD, CBFA2T3, HSD11B2, INPPL1, FNDC3A, LOC400927, RNF220, TP73,
MIR1203, TEAD2, PPP4R3B, NEGR1-IT1, MIR212, AGO1, GBA2, DICER1, TMEM41A, IQCJ, TMCC2, VWA5B2, WNT6, SLC29A2, SCAMP3, TENT5C, GPR88, CLDN2, ASB15, GASK1A, MYL1, SLC38A8, MAN2C1, PRKAG2, UQCRC1,
ZNF385C, BAK1, CLDN25, HIP1R, FBLIM1, LHFPL3-AS1, STAT1, TMEM35A, EFCAB5, IP6K2, MIR3131, SLC35B1, PHLDB1, ANKRD13B, GUCY1A1, RHOT1, PER1, ENO3, ARHGAP36, INVS, ITGA2, FAM174A, MVB12B, MIR759, MIR4434,
SMARCB1, PALLD, LGR6, NYAP2, CAPNS2, KIF7, LINC00900, ABTB3, LMNA, NAMA, SERTAD1, HMX2, KCNB1, RASIP1, SLC4A3, KRTAP4-1, NEDD4L, PTTG1, GPD1L, FNDC4, ADAMTSL2, PSTPIP1, KCNE5, CTSZ, ZDBF2,
SCUBE3, MYLK2, HOXB8, LTBP4, TANC1, DENND1B, FGF4, PID1, MSTO2P, KIF5C, KIAA0894, KIRREL1, MIR10A, MMP11, ADORA1, DOCK2, ST6GALNAC5, PTK2B, CNGA4, LGALSL, HABP2, UBXN10, CLXN, GNAS, FRK,
NBL1, EFCAB11, ADAM11, ZNF335, FIS1
